negative regulation of erythrocyte differentiation (GO:0045647)
Danio rerio, FishEnrichr library GO Biological Process GeneRIF Predicted zscore

Set type: genes predicted for the term from their co-expression with genes already linked to it

Genes (78):
ahr2 ak2 ar arl6ip1 cap1 casp8 ccr7 cd164 cebp1 cebpa cfl1l cnp cxcl11.1 cxcl18b cxcl8b.1 cxcr4b cybb entpd1 fli1rs flna gab2 gadd45aa glrx2 grna havcr1
hlx1 id3 ifi30a il4r.1 il6st il7r inpp5d irf8 jdp2b klf2b lrrk2 lyn m6pr mafba mmp25b mpx msna myb nfkb1 nme2b.1 nod2 optn pak2a piezo1 pitpnaa
pmaip1 ponzr1 ptpn6 rab5c rac2 rgs2 rpl3 runx3 scinlb selp slc7a3a slc7a7 snx5 spi1b stat6 swap70b tfpi2 ticam1 tlr1 tlr5a tlr5b tnfa tnfrsf1a trpv1 tspan36
vegfaa wasb xbp1
